Organism: Arabidopsis thaliana
Source: Gene Ontology annotations
Aspect: biological process
Evidence codes: IMP mutant phenotype

Genes annotated directly (1):
- AMR1 (ascorbic acid mannose pathway regulator 1): acts upstream of or within, IMP PMID:19395407

GO term: negative regulation of L-ascorbic acid biosynthetic process
Any process that stops, prevents, or reduces the frequency, rate or extent of L-ascorbic acid biosynthetic process.
Identifier: GO:2000083
Synonyms: negative regulation of ascorbate biosynthesis; negative regulation of ascorbate biosynthetic process; negative regulation of L-ascorbic acid anabolism; negative regulation of L-ascorbic acid biosynthesis; negative regulation of L-ascorbic acid formation; negative regulation of L-ascorbic acid synthesis
Parent terms: is a negative regulation of biosynthetic process; is a negative regulation of carbohydrate metabolic process; is a negative regulation of vitamin metabolic process; is a regulation of L-ascorbic acid biosynthetic process
Regulates: negatively regulates L-ascorbic acid biosynthetic process
